Organism: Mus musculus
Source: Enrichr library Allen Brain Atlas
Set type: genes expressed above or below the brain average in a brain structure
Resource: http://www.brain-map.org/

Up-regulated or higher (301):
Abcc12, Abra, Agr3, Agtr2, Akr1b10, Aldh1a1, Aldh1l1, Amtn, Angptl3, Ankrd34b, Anxa10, Anxa4, Arg1, Armcx6, Arsk, Asb1, Asb14, Asf1b, Aspn, Bbs4, Bbs5, Bcl2, Brdt, C6ORF211, C9ORF135,
C9orf72, Cacna2d2, Calcr, Camp, Carmil3, Casp9, Cast, Ccdc158, Ccdc18, Ccdc51, Ccdc63, Ccdc89, Ccl28, Ccnb1, Cd200r1, Cd300lg, Cd3g, Cdc37l1, Cdc6, Cdcp1, Cdh23, Cep43, Cetn1, Cftr, Chaf1a,
Chaf1b, Chic2, Chrna5, Chrnb3, Cideb, Clcn5, Clec5a, Clptm1l, Clrn3, Cnst, Col4a2, Cpa5, Cpxm2, Crbn, Cryba1, Crybb2, CSHL1, Cst11, Gip, Cxcl13, Cxcl2, Cyb561d2, CYP2F1, Cyp2s1, D2hgdh,
Dapk2, Dbx1, Dcp1b, Ddc, Ddx3x, Depdc7, Dlec1, Dnajc1, Dnajc9, Dnpep, Drc11, Drd2, Eaf1, Eef1e1, Efcab5, Elovl6, Eml2, Emp3, En1, Eno4, Ercc6l, Esrrb, Esrrg, Exd1, Exosc4,
Fam169a, Fam184a, Fgd5, Fkbp11, Foxa1, Foxa2, Frmd4b, Frmd8, G3bp1, Galnt4, Gch1, Gltpd2, Glyctk, Gnpda2, Gpc5, Gpr101, Gpr20, Gpr37, Gpr65, Grb10, Grk4, Gsdmd, Gsdme, Gucy2c, Haus4,
Hck, Hcrtr1, Hgd, Hhat, Hpf1, Iars2, Idh1, Ifng, Igsf10, Il13ra1, Il1rl1, Il22ra1, Il27ra, Insig1, Irx4, Isl2, Itgad, Kank4, Kcnd3, Kcnj14, Kcnn1, Kcns3, Kif3a, Klf1, Klhl1,
Krt4, Larp4, Lipa, Lix1, Lmln, LOC100129520, LOC102723903, Lrrc3b, Lrrc69, Lsm5, Maoa, Maob, Mboat1, Micos10, Mif, Mkrn2, MMP23B, Mob3a, Mos, Mpo, Mrpl19, Mrpl22, Ms4a8a, Pip, Mtrr,
Nanos3, Ndufab1, Ndufaf2, Nhlrc1, Nkain4, Nkg7, Nlrp6, Npas1, Nr1i3, Ntn1, Ntsr1, Odf4, Or4q3, P2ry10, Pafah1b3, Pafah2, Pals1, Panx1, Paqr5, Pax5, Pcdh9, Pcdhb16, Pcdhb5, Pde6b, Pdilt,
Pgghg, Pgm1, Pigl, Pirb, Pla1a, Plcxd3, Pld1, Plod1, Pms1, Podnl1, Ppil3, Prkra, Prr11, Ptger2, Ptpn11, Pttg1, Rbpj, Rbpms2, Rida, Rigi, Ripk3, Rpl12, Rpusd4, Rraga, Rtn4ip1,
S100a9, Sardh, Sc5d, Sec24a, Sele, Sgpp2, Shd, Shkbp1, Shroom1, Slain2, Slc10a2, Slc10a4, Slc17a2, Slc17a8, Slc18a2, Slc19a3, Slc22a3, Slc23a3, Slc25a15, Slc25a24, Slc35h1, Slc37a2, Sat2, Slc40a1, Slc46a2,
Slc4a9, Slc6a3, Slc6a4, Slc7a13, Sncg, Sord, Spag16, Spem1, Spn, Spsb2, Stat2, Suv39h2, Syce2, Sytl4, Tacr3, Teddm1a, Tekt4, Tektl1, Timcc, Tmem154, Tmem38b, Tmtc3, Tnfrsf11b, Tonsl, Tph2,
Traf3, Trim50, Trim7, Tshr, Ttc12, Ttc23l, Ttc9c, Ttf2, Ube2v2, Umod, Upf2, Usp18, Usp8, Uspl1, Vav1, Vhl, Vipr2, Vit, Vma12, Vwa1, Wdr25, Zfp14, ZNF275, ZNF384, ZNF395,
ZNF558

Down-regulated or lower (300):
Abhd12b, Acap2, Acap3, Acvr1c, Adam11, Adam21, Adamdec1, Adamts15, Adamts8, Adrm1, Ankrd13c, Ankrd2, Ankrd22, Ankrd23, Ap4s1, Aqp2, Arid5a, Armc10, Arpp21, Asb6, Atp13a5, Axin2, B4galt4, Baz1a, Bdkrb2,
Bhlhe40, Btbd3, Btbd9, C19ORF43, C19ORF67, C1ORF95, C6ORF15, C9ORF173, C9ORF50, Camk2a, Capg, Carm1, Cbr3, Cbr4, Ccng1, Cd300a, Cdca2, Cdh12, Cdk19, Cdx2, Cemip2, Clic5, Clk4, Cnot3, Cnot4,
Cnot8, Col23a1, Col7a1, Cox7a1, Cpped1, Cry2, Cryl1, Ctcf, Cuzd1, Cysltr2, Dars2, Dbx2, Ddx6, Dennd4c, Dhx33, Disp3, Dkk2, Dlgap1, Dnmt1, Dpm1, Drc5, Dusp6, Dyrk1b, Eef2kmt, Eefsec,
Egfl7, Egr1, Eif2a, Hlf, Epha1, Esm1, Ets2, Exoc3l2, Fam131a, Fam81a, Fap, Fbn2, Fbxo36, Fkbp5, Fndc3b, Fras1, Fuca2, Furin, Gabra5, Gabrg3, Galr3, Gas7, Gkn1, Glipr2, Glod5,
Gmeb1, Gmeb2, Gna14, Gng10, Golga2, Golga4, Gon4l, Gpr15, Gpr35, Gprc5a, Grpel2, Grpr, Gsc2, Gtf2a1, Hcn1, Hdhd5, Hes5, Higd1c, Hivep2, Hivep3, Hk2, Hoxb3, Hoxc12, Hscb, Hus1b,
Icam5, Il18r1, Inf2, Inpp4b, Insrr, Irf5, Isx, ISY1-RAB43, Jrk, Kcnip2, Kcnk18, Kcnv1, KIAA0247, Klf9, Kmo, Krt79, L3mbtl3, Lbr, Lhx2, Lhx6, Lman1, Lrrc2, Ltbp4, Mafb, Man2a2,
Map3k14, Mdfic, Mef2c, Mef2d, Metap2, Mgat4a, Mid1, Mlec, Mmd, Mocos, Mov10, Mrc2, Msh4, Mstn, Mthfs, Mxd4, Myh4, Mzf1, Nat14, Ncf2, Nckap5, Ndufb11, Neurl3, Nmur2, Noazfp,
Noc2l, Noc4l, Nr4a3, Ntrk1, Numb, Ociad2, Oprd1, Otub2, Oxnad1, P3h3, Pcdhga1, Pcdhga11, Pcdhgb2, Pcdhgb5, Pde7b, Pdia3, Pdlim5, Per1, Pheta2, Pik3r1, Pip5k1b, Pkp2, Plcb2, Plin1, Plk5,
Polq, Ppdpf, Ppm1m, Ppp1r15b, Ppp1r35, Ppp1r3g, Ppp3ca, Prr15l, Prr23a1, Psmd8, Psors1c2, Ptk2b, Ptpn3, Ptpn4, Ptprr, Pxdn, Qrich1, Rap2b, Rbfox1, Reln, Rem2, Rgs4, Rnf167, Ror2, Rorb,
S100a13, Sdf2l1, Sec24c, Sec24d, Sec63, Sema3a, Sema3c, Sfswap, Shank3, Sidt1, Sipa1l1, Ska1, Slc16a8, Slc17a7, Slc30a1, Slc46a1, Slco1c1, Slf1, Smpd3, Snrnp200, Son, Sphk2, Spib, Sptlc3, Sra1,
Srsf4, Sstr4, Sumo3, Sycp1, Synpo2l, Tbccd1, Tbl1x, Tbp, Tbx4, Tcf12, Tctn2, Tead1, Tex28, Tfap2b, Thrb, Tiam1, Ticam2, Tle4, Tmem198, Tmem215, Tmem42, Tox, Trat1, Trim11, Trim9,
Trio, Trp73, Trps1, Tssk3, Txk, Txlnb, Txndc2, Ube2c, UGT2B7, Umodl1, Unc5c, Usp28, Usp3, Usp46, Vegfc, Vil1, Vsig10l, Xrcc1, Yap1, Zbed3, Zbtb7c, Zfp148, Zfp41, Zfp637, Zfp787

Set: intermediate part of isB
